Disease: TSPAN12-related exudative vitreoretinopathy
Species: Homo sapiens
Database: GenCC gene-disease validity submissions
Identifier: MONDO:0700231

Genes (1):
- TSPAN12 (tetraspanin 12): definitive (semidominant, ClinGen) PMID:19837033 PMID:20159111
